Set: PMC3001129__F2
Species: Homo sapiens
Database: Harmonizome dataset PFOCR Pathway Figure Associations 2024
Description: NOD-like receptor signaling beyond the inflammasome (Pathway Figure Optical Character Recognition, )
Study: PMC3001129
Link: https://pfocr.wikipathways.org/figures/PMC3001129__F2.html
Set type: pathway
Association: protein-pathway associations extracted from figures in published literature
Measurement: association by literature curation

Genes (8):
- IFNG (interferon gamma)
- IRAK1 (interleukin 1 receptor associated kinase 1)
- MYD88 (MYD88 innate immune signal transduction adaptor)
- NLRP12 (NLR family pyrin domain containing 12)
- NLRX1 (NLR family member X1)
- NOD1 (nucleotide binding oligomerization domain containing 1)
- NOD2 (nucleotide binding oligomerization domain containing 2)
- RIGI (RNA sensor RIG-I)
